Organism: Xenopus laevis
Source: Gene Ontology annotations
Aspect: biological process
Evidence codes: IEA electronic annotation

Genes annotated directly (1):
- amdhd2.L (amidohydrolase domain containing 2 L homeolog): acts upstream of or within, IEA

GO term: negative regulation of UDP-N-acetylglucosamine biosynthetic process
Any process that stops, prevents or reduces the frequency, rate or extent of the UDP-N-acetylglucosamine biosynthetic process.
Identifier: GO:0106279
Parent terms: is a negative regulation of biosynthetic process; is a negative regulation of phosphorus metabolic process; is a negative regulation of nucleobase-containing compound metabolic process; is a negative regulation of small molecule metabolic process; is a regulation of UDP-N-acetylglucosamine biosynthetic process
Regulates: negatively regulates UDP-N-acetylglucosamine biosynthetic process
